Organism: Rattus norvegicus
Source: Rat Genome Database disease ontology annotations
Evidence codes: ISO sequence orthology

Genes annotated directly (1):
- Flna (filamin A): ISO from ClinVar; ISO PMID:15654694

Further genes annotated to more specific terms (3):
- Map3k7 (mitogen activated protein kinase kinase kinase 7)
- Sh3pxd2b (SH3 and PX domains 2B)
- Ofd1 (Ofd1 centriole and centriolar satellite protein)

Disease: otopalatodigital syndrome spectrum disorder
A bone development disease characterized by typical facial anomalies and a generalized bone dysplasia with osteodysplastic changes with skeletal dysplasia developing as varying combinations and degrees of undertubulation of the long bones, cortical irregularity and campomelia. Most but not all subtypes are associated with mutations in FLNA on chromosome Xq28.
Identifier: DOID:0111782
Synonyms: fronto-otopalatodigital osteodysplasia; OPD spectrum disorder; OPSD; otopalatodigital spectrum disorder; OTOPALATODIGITAL SYNDROME
Parent terms: is a osteochondrodysplasia; is a Congenital Hand Deformities; is a Craniofacial Abnormalities
Child terms with annotated genes: otopalatodigital syndrome type 1 (2); otopalatodigital syndrome type 2 (1); frontometaphyseal dysplasia (2); Melnick-Needles syndrome (1); Frank-Ter Haar syndrome (1)
